Organism: Danio rerio
Source: Alliance of Genome Resources curated wild-type expression (part 4 of 5)
Aspect: zebrafish anatomy

Genes expressed here, continued:
- rnf8: (Adult, RNA in situ) PMID:25556858
- cdr2l (cerebellar degeneration related protein 2 like): (Segmentation:26+ somites, RNA in situ); (Segmentation:14-19 somites, RNA in situ); 2 more
- efnb1: (Pharyngula:High-pec, RNA in situ); (Pharyngula:Prim-15, RNA in situ); 3 more
- cdk10: (Hatching:Long-pec, RNA in situ) PMID:23902762
- prdm16: (Segmentation:14-19 somites, RNA in situ) PMID:18231586
- pdlim3b: (Pharyngula:Prim-5, RNA in situ) PMID:17045553; (Pharyngula:Prim-15, RNA in situ) PMID:17045553
- znf207a: (Adult, RNA in situ) PMID:25556858
- plekhg4: (Pharyngula:Prim-25, RNA in situ); (Pharyngula:Prim-15, RNA in situ)
- nkx2-1: (Pharyngula:Prim-15, RNA in situ) PMID:12620981; (Hatching:Long-pec, RNA in situ) PMID:37465584; 5 more
- gabra4: (Pharyngula:Prim-15, RNA in situ); (Pharyngula:Prim-5, RNA in situ); 6 more
- im:7137116: (Segmentation:26+ somites, RNA in situ); (Segmentation:20-25 somites, RNA in situ); 1 more
- lmbr1l: (Segmentation:14-19 somites, RNA in situ)
- tshz2: (Pharyngula:Prim-5, RNA in situ) PMID:23559552
- tcf15: (Adult, RNA in situ) PMID:25556858
- rad51c: (Adult, RNA in situ) PMID:25556858
- nat10: (Adult, RNA in situ) PMID:25556858
- ephb4b (eph receptor B4b): (Segmentation:26+ somites, RNA in situ); (Segmentation:20-25 somites, RNA in situ); 1 more
- sfmbt1: (Adult, RNA in situ) PMID:25556858
- rogdi: (Pharyngula:Prim-25, RNA in situ); (Pharyngula:Prim-15, RNA in situ)
- mn1b: (Hatching:Long-pec, RNA in situ); (Pharyngula:Prim-15, RNA in situ); 2 more
- etv4: (Segmentation:20-25 somites, RNA in situ); (Segmentation:26+ somites, RNA in situ); 3 more
- pkma: (Pharyngula:Prim-15, RNA in situ); (Pharyngula:High-pec, RNA in situ); 2 more
- notch3: (Pharyngula:Prim-5, RNA in situ) PMID:29276941; (Adult, RNA in situ) PMID:20534844; 1 more
- l1camb: (Pharyngula:Prim-15, RNA in situ) PMID:21073867
- zgc:91850 (zgc:91850): (Pharyngula:Prim-5, RNA in situ); (Segmentation:26+ somites, RNA in situ); 3 more
- sb:cb979: (Pharyngula:Prim-15, RNA in situ); (Pharyngula:Prim-25, RNA in situ)
- fgf8b: (Adult, RNA in situ) PMID:18666124
- ak5l: (Hatching:Long-pec, RNA in situ); (Pharyngula:High-pec, RNA in situ)
- lmo1: (Segmentation:20-25 somites, RNA in situ); (Segmentation:26+ somites, RNA in situ); 6 more
- hmgb1b: (Adult, RNA in situ) PMID:25556858
- foxb1a: (Adult, RNA in situ) PMID:25556858
- crx: (Adult, RNA in situ) PMID:25556858
- lrrc3b: (Hatching:Pec-fin, immunohistochemistry) PMID:25490391
- gabra2a: (Adult, RT-PCR) PMID:27453477
- calm2b: (Pharyngula:Prim-25, RNA in situ); (Pharyngula:Prim-15, RNA in situ)
- marchf5: (Pharyngula:Prim-5, RNA in situ) PMID:31910335; (Segmentation:14-19 somites, RNA in situ) PMID:31910335
- heyl: (Pharyngula:Prim-15, RNA in situ); (Pharyngula:Prim-5, RNA in situ); 5 more
- lrrc4.1: (Pharyngula:Prim-25, RNA in situ); (Pharyngula:Prim-5, RNA in situ); 3 more
- gabrz: (Adult, RT-PCR) PMID:27453477
- nkx2-3 (NK2 homeobox 3): (Adult, RNA in situ) PMID:25556858
- mapk15: (Hatching:Long-pec, RNA in situ) PMID:16774848
- inaa: (Larval:Days 7-13, immunohistochemistry) PMID:30387501; (Larval:Day 5, immunohistochemistry) PMID:30387501; 4 more
- nova2: (Pharyngula:Prim-5, RNA in situ)
- ptprn2l: (Segmentation:14-19 somites, RNA in situ)
- grin2aa (glutamate ionotropic receptor NMDA type subunit 2A a): (Larval:Day 5, RNA in situ) PMID:40664506
- lef1: (Adult, RNA in situ) PMID:25556858; (Pharyngula:Prim-5, RNA in situ) PMID:28372831
- id:ibd2009: (Pharyngula:Prim-5, RNA in situ)
- gria1a: (Hatching:Long-pec, RNA in situ) PMID:18224707
- mab21l1: (Segmentation:14-19 somites, RNA in situ); (Segmentation:20-25 somites, RNA in situ); 6 more
- bmp7a (bone morphogenetic protein 7a): (Adult, RNA in situ) PMID:34685774
- olfm1b: (Pharyngula:Prim-15, RNA in situ) PMID:17681890; (Pharyngula:Prim-5, RNA in situ) PMID:17681890; 1 more
- kmt2ca: (Adult, RNA in situ) PMID:25556858
- ypel1: (Segmentation:26+ somites, RNA in situ); (Pharyngula:Prim-5, RNA in situ); 1 more
- znf280d: (Adult, RNA in situ) PMID:25556858
- ahcy: (Pharyngula:Prim-15, RNA in situ); (Pharyngula:Prim-25, RNA in situ)
- gpm6bb: (Pharyngula:Prim-5, RNA in situ) PMID:16289898
- bambib: (Pharyngula:High-pec, RNA in situ); (Hatching:Long-pec, RNA in situ)
- pleca: (Adult, RNA in situ) PMID:25556858
- slc2a3a: (Larval:Day 5, RNA in situ) PMID:31507372; (Larval:Protruding-mouth, RNA in situ) PMID:31507372
- cbfa2t2 (CBFA2/RUNX1 partner transcriptional co-repressor 2): (Adult, RNA in situ) PMID:25556858
- plxnb2a.1: (Adult, RNA in situ) PMID:25556858
- klf12b (KLF transcription factor 12b): (Adult, RNA in situ) PMID:25556858
- ywhag1: (Pharyngula:High-pec, RNA in situ); (Segmentation:20-25 somites, RNA in situ); 6 more
- igfbp3: (Segmentation:14-19 somites, RNA in situ)
- tbx21: (Pharyngula:Prim-5, RNA in situ) PMID:23684812
- pcdh19: (Pharyngula:Prim-25, RNA in situ) PMID:19757381; (Larval:Protruding-mouth, RNA in situ) PMID:19757381; 2 more
- dlx5a: (Pharyngula:High-pec, RNA in situ); (Pharyngula:Prim-5, RNA in situ) PMID:20658694; 17 more
- foxp2 (forkhead box P2): (Pharyngula:Prim-25, RNA in situ) PMID:18950487; (Pharyngula:Prim-25, RNA in situ) PMID:16028276; 10 more
- nol4lb: (Segmentation:26+ somites, RNA in situ) PMID:26934290; (Pharyngula:Prim-15, RNA in situ) PMID:26934290; 2 more
- ephb4a: (Segmentation:14-19 somites, RNA in situ)
- slc1a3a: (Adult, RT-PCR) PMID:19941938
- khdrbs2: (Pharyngula:Prim-5, RNA in situ) PMID:29354154
- adcyap1r1a: (Adult, RT-PCR) PMID:31031705; (Pharyngula:Prim-5, RNA in situ) PMID:20526695; 1 more
- trpc5b: (Hatching:Long-pec, RNA in situ) PMID:24038627
- stmn4: (Pharyngula:Prim-25, RNA in situ); (Larval:Day 5, RNA in situ); 3 more
- im:7149055: (Segmentation:14-19 somites, RNA in situ)
- nr4a2b: (Pharyngula:Prim-5, RNA in situ) PMID:18638558; (Pharyngula:Prim-5, RNA in situ) PMID:18053265; 12 more
- cart2: (Larval:Day 5, RNA in situ); (Hatching:Long-pec, RNA in situ); 1 more
- rprml: (Hatching:Long-pec, RNA in situ) PMID:29636669; (Larval:Protruding-mouth, RNA in situ) PMID:29636669
- kcnn1a: (Pharyngula:Prim-5, RNA in situ) PMID:33728688
- mbnl2: (Hatching:Long-pec, RNA in situ) PMID:21303839; (Pharyngula:Prim-5, RNA in situ)
- letm1: (Adult, RNA in situ) PMID:35697381
- phf21ab (PHD finger protein 21Ab): (Adult, RNA in situ) PMID:25556858
- fktn: (Pharyngula:Prim-15, RNA in situ) PMID:18632251
- maptb: (Pharyngula:Prim-5, RNA in situ) PMID:19584432
- smarca4a: (Larval:Day 5, RNA in situ) PMID:37102214; (Pharyngula:Prim-5, RNA in situ) PMID:16894598
- relb: (Adult, RNA in situ) PMID:25556858
- nr3c1: (Adult, RNA in situ) PMID:25556858
- unc119a2: (Pharyngula:Prim-5, RNA in situ) PMID:31055152
- trit1: (Adult, RNA in situ) PMID:25556858
- ubtfl: (Adult, RNA in situ) PMID:25556858
- dagla: (Hatching:Long-pec, RNA in situ) PMID:18378465
- prokr1b (prokineticin receptor 1b): (Larval:Day 5, RNA in situ) PMID:28648499
- rab10: (Adult, RNA in situ) PMID:25556858
- si:dkeyp-68b7.7: (Adult, RNA in situ) PMID:25556858
- hbp1 (HMG-box transcription factor 1): (Adult, RNA in situ) PMID:25556858
- diras1a: (Pharyngula:Prim-25, RNA in situ) PMID:26635085
- phf1: (Adult, RNA in situ) PMID:25556858
- rab6bb: (Pharyngula:High-pec, RNA in situ); (Larval:Day 5, RNA in situ); 1 more
- borcs8: (Larval:Protruding-mouth, RNA in situ) PMID:20652955
- zic4: (Pharyngula:Prim-25, RNA in situ); (Segmentation:26+ somites, RNA in situ); 7 more
- dpm2 (dolichyl-phosphate mannosyltransferase subunit 2, regulatory): (Pharyngula:Prim-5, RNA in situ) PMID:27291147
- fgf22: (Segmentation:14-19 somites, RNA in situ) PMID:23789101; (Segmentation:14-19 somites, RNA in situ) PMID:37783119; 3 more
- socs1a: (Pharyngula:Prim-5, RNA in situ) PMID:21421851; (Hatching:Long-pec, RNA in situ) PMID:21421851
- st8sia1: (Segmentation:26+ somites, RNA in situ) PMID:18642128; (Gastrula:Bud, RNA in situ) PMID:18642128; 8 more
- zbtb22a: (Adult, RNA in situ) PMID:25556858
- gria2b: (Hatching:Long-pec, RNA in situ) PMID:18224707; (Larval:Protruding-mouth, RNA in situ) PMID:18224707
- zgc:163143: (Adult, RNA in situ) PMID:25556858
- zgc:64022: (Pharyngula:High-pec, RNA in situ); (Hatching:Long-pec, RNA in situ)
- prnprs3: (Larval:Days 7-13, RNA in situ) PMID:15654888; (Hatching:Long-pec, RNA in situ) PMID:15654888; 2 more
- glra4a: (Pharyngula:High-pec, RNA in situ); (Pharyngula:Prim-25, RNA in situ); 2 more
- p4htmb: (Larval:Protruding-mouth, RT-PCR) PMID:20952382
- cadm4 (cell adhesion molecule 4): (Pharyngula:High-pec, RNA in situ); (Pharyngula:Prim-5, RNA in situ); 5 more
- zdhhc16b: (Adult, RNA in situ) PMID:25556858
- rai1: (Adult, RNA in situ) PMID:25556858
- st6gal1: (Pharyngula:Prim-5, RNA in situ) PMID:20855889; (Pharyngula:Prim-25, RNA in situ) PMID:20855889
- nlgn3b: (Larval:Protruding-mouth, RNA in situ) PMID:20034102; (Pharyngula:Prim-5, RNA in situ) PMID:20063411; 2 more
- slmapb: (Pharyngula:High-pec, RNA in situ); (Hatching:Long-pec, RNA in situ); 3 more
- bbs5: (Segmentation:26+ somites, RNA in situ); (Pharyngula:Prim-15, RNA in situ); 3 more
- neurod4: (Pharyngula:Prim-5, RNA in situ) PMID:22265871; (Pharyngula:Prim-25, RNA in situ); 7 more
- im:7140001: (Pharyngula:High-pec, RNA in situ); (Hatching:Long-pec, RNA in situ)
- rab3c: (Pharyngula:Prim-5, RNA in situ) PMID:18055165
- irx5a (iroquois homeobox 5a): (Adult, RNA in situ) PMID:25556858
- znf76: (Adult, RNA in situ) PMID:25556858
- tle2a: (Adult, RNA in situ) PMID:25556858
- klc4: (Hatching:Long-pec, RNA in situ) PMID:36222498; (Pharyngula:Prim-5, RNA in situ) PMID:36222498
- ntn2: (Hatching:Long-pec, RNA in situ) PMID:15973704
- pparda: (Adult, RNA in situ) PMID:25556858
- smarcc2: (Adult, RNA in situ) PMID:25556858
- barhl2: (Segmentation:20-25 somites, RNA in situ); (Pharyngula:Prim-15, RNA in situ); 5 more
- tert: (Larval:Days 7-13, RNA-seq) PMID:32117990; (Larval:Day 6, RNA-seq) PMID:32117990; 5 more
- jph1b: (Adult, RNA in situ) PMID:25556858
- maf1b: (Adult, RNA in situ) PMID:25556858
- bsk146 (brain specific kinase 146): (Larval:Protruding-mouth, RNA in situ) PMID:16403448
- si:ch211-180f4.1: (Hatching:Long-pec, RNA in situ); (Pharyngula:Prim-25, RNA in situ); 5 more
- slc24a4a: (Pharyngula:High-pec, RNA in situ); (Hatching:Long-pec, RNA in situ)
- srrm4: (Pharyngula:Prim-5, RNA in situ) PMID:40053833; (Pharyngula:Prim-5, RNA in situ) PMID:19737518; 1 more
- celf5a: (Segmentation:26+ somites, RNA in situ); (Segmentation:20-25 somites, RNA in situ); 3 more
- rgs9b: (Adult, RNA in situ) PMID:25556858
- pcdh18b (protocadherin 18b): (Pharyngula:High-pec, RNA in situ) PMID:18415941
- dre-mir-462 (microRNA 462): (Hatching:Long-pec, RNA in situ) PMID:26265472; (Pharyngula:Prim-5, RNA in situ) PMID:26265472
- sema3aa: (Pharyngula:Prim-15, RNA in situ) PMID:17879313; (Pharyngula:Prim-5, RNA in situ) PMID:10386838
- slc25a12: (Pharyngula:Prim-25, RNA in situ); (Pharyngula:Prim-15, RNA in situ)
- ccdc124: (Adult, RNA in situ) PMID:25556858
- bcl6ab: (Adult, RNA in situ) PMID:25556858
- bmp7b: (Adult, RNA in situ) PMID:34685774
- hmgb1a: (Pharyngula:Prim-5, immunohistochemistry) PMID:21527633; (Pharyngula:Prim-5, RNA in situ); 1 more
- arl4ab: (Segmentation:14-19 somites, RNA in situ)
- pcdh17: (Pharyngula:Prim-5, RNA in situ) PMID:19449025; (Adult, RNA in situ) PMID:25612302; 1 more
- emx3: (Pharyngula:Prim-25, RNA in situ); (Pharyngula:Prim-25, RNA in situ) PMID:19397905; 19 more
- rufy3: (Hatching:Long-pec, RNA in situ); (Pharyngula:High-pec, RNA in situ)
- sb:cb338: (Segmentation:20-25 somites, RNA in situ); (Segmentation:26+ somites, RNA in situ); 3 more
- epb41l3a: (Pharyngula:Prim-5, RNA in situ) PMID:30286167
- il1rapl1a: (Hatching:Pec-fin, RNA in situ) PMID:18657618
- zmynd11: (Adult, RNA in situ) PMID:25556858
- tfap2e: (Adult, RNA in situ) PMID:25556858; (Pharyngula:Prim-25, RNA in situ) PMID:20862309; 1 more
- trpc1: (Pharyngula:Prim-5, RNA in situ) PMID:24038627
- serpini1: (Hatching:Long-pec, RNA in situ) PMID:19166982; (Larval:Protruding-mouth, RNA in situ) PMID:19166982
- boc: (Segmentation:14-19 somites, RNA in situ) PMID:15776441; (Pharyngula:Prim-5, RNA in situ) PMID:15776441; 5 more
- sox19a: (Pharyngula:Prim-25, RNA in situ); (Segmentation:26+ somites, RNA in situ); 6 more
- zrsr2: (Adult, RNA in situ) PMID:25556858
- gsc: (Hatching:Pec-fin, RNA in situ); (Pharyngula:Prim-15, RNA in situ); 7 more
- ryr3: (Hatching:Long-pec, RNA in situ); (Pharyngula:High-pec, RNA in situ); 1 more
- btg2: (Segmentation:26+ somites, RNA in situ); (Segmentation:20-25 somites, RNA in situ); 1 more
- pcdh7a (protocadherin 7a): (Pharyngula:Prim-25, RNA in situ) PMID:22001682; (Larval:Protruding-mouth, RNA in situ) PMID:22001682
- erc2: (Adult, RNA in situ) PMID:25556858
- dpysl3: (Pharyngula:Prim-5, RNA in situ) PMID:15922676
- pcdh18a: (Segmentation:5-9 somites, RNA in situ) PMID:18468594; (Segmentation:14-19 somites, RNA in situ) PMID:18468594; 3 more
- cadm3: (Pharyngula:Prim-15, RNA in situ); (Larval:Day 5, immunohistochemistry) PMID:21456004; 4 more
- sesn1: (Pharyngula:Prim-15, RNA in situ); (Pharyngula:Prim-25, RNA in situ)
- serinc5: (Segmentation:14-19 somites, RNA in situ)
- ywhaqb (tyrosine 3-monooxygenase/tryptophan 5-monooxygenase activation protein, theta polypeptide b): (Pharyngula:Prim-5, RNA in situ) PMID:17127101
- hivep2a: (Hatching:Long-pec, RNA in situ); (Pharyngula:Prim-15, RNA in situ); 5 more
- igsf21a: (Hatching:Pec-fin, immunohistochemistry) PMID:25490391
- gad1b: (Pharyngula:Prim-5, RNA in situ) PMID:20658694; (Pharyngula:Prim-5, RNA in situ); 12 more
- gjc4b: (Segmentation:26+ somites, RNA in situ); (Pharyngula:Prim-5, RNA in situ); 1 more
- skib: (Adult, RNA in situ) PMID:25556858
- esr2b: (Pharyngula:Prim-25, RNA in situ); (Pharyngula:Prim-15, RNA in situ)
- kcnq2a: (Larval:Days 7-13, RNA in situ) PMID:21692188; (Larval:Day 4, RNA in situ) PMID:21692188; 1 more
- dnajc5aa: (Segmentation:20-25 somites, RNA in situ); (Pharyngula:Prim-15, RNA in situ); 5 more
- im:7151712: (Pharyngula:Prim-15, RNA in situ); (Pharyngula:Prim-25, RNA in situ)
- syne1a: (Pharyngula:Prim-15, RNA in situ); (Pharyngula:Prim-5, RNA in situ); 5 more
- phlda1: (Segmentation:20-25 somites, RNA in situ); (Segmentation:26+ somites, RNA in situ); 3 more
- mkrn1 (makorin, ring finger protein, 1): (Pharyngula:Prim-5, RNA in situ); (Pharyngula:Prim-15, RNA in situ); 4 more
- zbtb46: (Adult, RNA in situ) PMID:25556858
- satb1a: (Pharyngula:Prim-25, RNA in situ); (Segmentation:26+ somites, RNA in situ); 6 more
- brpf1: (Larval:Protruding-mouth, RNA in situ) PMID:18469222
- atf5b: (Pharyngula:Prim-5, RNA in situ) PMID:32663618
- cbfb: (Adult, RNA in situ) PMID:25556858
- lmo4b (LIM domain only 4b): (Segmentation:20-25 somites, RNA in situ); (Pharyngula:Prim-5, RNA in situ); 4 more
- noc3l: (Pharyngula:Prim-15, RNA in situ); (Pharyngula:Prim-25, RNA in situ)
- khdrbs1a: (Larval:Protruding-mouth, RNA in situ)
- lgmn: (Pharyngula:Prim-15, RNA in situ); (Pharyngula:Prim-25, RNA in situ)
- rxfp2l: (Pharyngula:High-pec, RNA in situ); (Pharyngula:Prim-25, RNA in situ); 2 more
- ntrk3a: (Pharyngula:Prim-5, RNA in situ) PMID:33391871; (Pharyngula:Prim-5, RNA in situ) PMID:29322524
- fscn1a: (Pharyngula:Prim-25, RNA in situ); (Pharyngula:High-pec, RNA in situ); 2 more
- dmxl2: (Pharyngula:High-pec, RNA in situ); (Pharyngula:Prim-5, RNA in situ); 5 more
- mapk3: (Pharyngula:Prim-5, RNA in situ) PMID:16774848; (Hatching:Long-pec, RNA in situ) PMID:16774848
- mbip: (Segmentation:20-25 somites, RNA in situ); (Pharyngula:Prim-5, RNA in situ); 4 more
- lhfpl2b: (Segmentation:20-25 somites, RNA in situ); (Segmentation:26+ somites, RNA in situ); 1 more
- npy8br: (Pharyngula:Prim-25, RNA in situ) PMID:15891072; (Hatching:Long-pec, RNA in situ) PMID:15891072; 6 more
- tp53 (tumor protein p53): (Adult, RNA in situ) PMID:25556858; (Pharyngula:Prim-25, RNA in situ) PMID:26225764
- sox6: (Adult, RNA in situ) PMID:25556858
- gadd45gb.1: (Segmentation:14-19 somites, RNA in situ)
- yars1 (tyrosyl-tRNA synthetase 1): (Larval:Protruding-mouth, RNA in situ) PMID:34872004; (Pharyngula:Prim-5, RNA in situ) PMID:34872004
- helz: (Adult, RNA in situ) PMID:25556858
- znf296: (Adult, RNA in situ) PMID:25556858; (Pharyngula:Prim-5, RNA in situ) PMID:23684812
- zbtb20: (Adult, RNA in situ) PMID:25556858
- ppp3r1a: (Pharyngula:Prim-5, RNA in situ) PMID:20652955; (Larval:Protruding-mouth, RNA in situ) PMID:20652955
- rtbdn: (Pharyngula:Prim-15, RNA in situ); (Pharyngula:High-pec, RNA in situ); 2 more
- ap1g2: (Pharyngula:Prim-5, RNA in situ) PMID:28372831
- olfm1a: (Pharyngula:Prim-15, RNA in situ); (Pharyngula:Prim-15, RNA in situ) PMID:17681890; 8 more
- vgll4a: (Pharyngula:Prim-5, RNA in situ) PMID:29454044
- sox21b: (Adult, RNA in situ) PMID:25556858; (Segmentation:20-25 somites, RNA in situ) PMID:21492149
- ndrg3b: (Pharyngula:Prim-15, RNA in situ); (Hatching:Long-pec, RNA in situ); 2 more
- galnt18a: (Hatching:Long-pec, RNA in situ) PMID:25026003
- npas1: (Adult, RNA in situ) PMID:25556858
- lhx4: (Adult, RNA in situ) PMID:25556858
- adcyap1a: (Adult, RT-PCR) PMID:31031705
- tp53inp1 (tumor protein p53 inducible nuclear protein 1): (Segmentation:14-19 somites, RNA in situ); (Pharyngula:Prim-15, RNA in situ); 4 more
- gabrb3: (Adult, RT-PCR) PMID:27453477
- plxna4: (Hatching:Long-pec, RNA in situ) PMID:16168718; (Adult, RNA in situ) PMID:25556858
- slc1a1: (Adult, RT-PCR) PMID:19941938
- syt5b: (Pharyngula:Prim-25, RNA in situ); (Hatching:Long-pec, RNA in situ); 6 more
- rab2a: (Adult, RNA in situ) PMID:25556858
- znf516 (zinc finger protein 516): (Adult, RNA in situ) PMID:25556858
- smoc2: (Segmentation:20-25 somites, RNA in situ); (Pharyngula:Prim-5, RNA in situ) PMID:23559552; 8 more
- ewsr1b (EWS RNA-binding protein 1b): (Adult, RNA in situ) PMID:25556858
- cxcl12a: (Pharyngula:Prim-5, RNA in situ) PMID:17537794; (Segmentation:14-19 somites, RNA in situ) PMID:17537794; 5 more
- mycn: (Adult, RNA in situ) PMID:25556858
- tfdp1a: (Adult, RNA in situ) PMID:25556858
- ptn: (Pharyngula:Prim-15, RNA in situ); (Pharyngula:Prim-25, RNA in situ)
- sp4: (Adult, RNA in situ) PMID:25556858
- slitrk4: (Larval:Days 7-13, RNA in situ) PMID:24123428
- neurod1: (Segmentation:20-25 somites, RNA in situ) PMID:22023386; (Hatching:Long-pec, RNA in situ); 11 more
- smarcad1b: (Adult, RNA in situ) PMID:25556858
- dpt: (Adult, RNA in situ) PMID:23266816
- gabrr2b: (Adult, RT-PCR) PMID:27453477
- msgn1: (Adult, RNA in situ) PMID:25556858
- ikzf5: (Adult, RNA in situ) PMID:25556858
- med20 (mediator complex subunit 20): (Adult, RNA in situ) PMID:25556858
- im:7142877: (Segmentation:20-25 somites, RNA in situ); (Pharyngula:Prim-5, RNA in situ); 1 more
- pcna: (Juvenile:Days 45-89, RNA in situ) PMID:19723591; (Adult, immunohistochemistry) PMID:20534844; 5 more
- cxcr4a (C-X-C motif chemokine receptor 4a): (Adult, RNA in situ) PMID:21031556
- etv5b: (Pharyngula:Prim-5, RNA in situ) PMID:23250211; (Pharyngula:Prim-5, RNA in situ); 11 more
- grm8b: (Pharyngula:Prim-15, RNA in situ) PMID:35769333; (Pharyngula:Prim-25, RNA in situ) PMID:35769333; 3 more
- ehbp1: (Adult, RNA in situ) PMID:25556858
- zgc:77225: (Segmentation:20-25 somites, RNA in situ); (Pharyngula:Prim-5, RNA in situ); 2 more
- ppp3ccb: (Pharyngula:Prim-5, RNA in situ) PMID:20652955; (Larval:Protruding-mouth, RNA in situ) PMID:20652955; 1 more
- sb:cb113: (Pharyngula:Prim-15, RNA in situ); (Segmentation:20-25 somites, RNA in situ); 5 more
- atp1b2a (ATPase Na+/K+ transporting subunit beta 2a): (Segmentation:14-19 somites, RNA in situ); (Hatching:Long-pec, RNA in situ); 5 more
- raraa: (Adult, RNA in situ) PMID:25556858
- nxph1 (neurexophilin 1): (Larval:Day 5, RNA in situ) PMID:23880144
- atp6v1b2a (ATPase H+ transporting V1 subunit B2a): (Pharyngula:Prim-15, RNA in situ); (Segmentation:26+ somites, RNA in situ); 3 more
- tcf7: (Adult, RNA in situ) PMID:25556858
- calm1a: (Segmentation:20-25 somites, RNA in situ); (Segmentation:14-19 somites, RNA in situ); 6 more
- cica: (Adult, RNA in situ) PMID:25556858
- pdzd4: (Pharyngula:Prim-25, RNA in situ); (Pharyngula:Prim-15, RNA in situ)
- smarce1: (Adult, RNA in situ) PMID:25556858
- gapdhs: (Pharyngula:Prim-15, RNA in situ); (Segmentation:26+ somites, RNA in situ); 5 more
- cnot2: (Adult, RNA in situ) PMID:25556858
- mllt3: (Adult, RNA in situ) PMID:25556858
- arxa: (Adult, RNA in situ) PMID:25556858; (Segmentation:20-25 somites, RNA in situ) PMID:9256348; 3 more
- cbx8a: (Adult, RNA in situ) PMID:25556858
- hjv: (Pharyngula:Prim-5, RNA in situ) PMID:33436952
- sall3b: (Adult, RNA in situ) PMID:25556858
- wu:fc24e06: (Pharyngula:Prim-25, RNA in situ)
- mcoln1b: (Pharyngula:Prim-25, RNA in situ) PMID:23585356; (Pharyngula:Prim-5, RNA in situ) PMID:23585356
- ek1: (Pharyngula:Prim-5, RNA in situ); (Pharyngula:Prim-25, RNA in situ); 5 more
- crmp1: (Pharyngula:Prim-5, RNA in situ) PMID:15922676; (Pharyngula:Prim-5, RNA in situ) PMID:21628002; 1 more
- epha4b: (Segmentation:14-19 somites, RNA in situ) PMID:7946344
- phf19: (Adult, RNA in situ) PMID:25556858
- smad6b: (Adult, RNA in situ) PMID:25556858
- hspa4l: (Pharyngula:Prim-25, RNA in situ); (Pharyngula:Prim-5, RNA in situ)
- nptna: (Segmentation:20-25 somites, RNA in situ); (Pharyngula:Prim-25, RNA in situ); 3 more
- znrf1: (Pharyngula:Prim-5, RNA in situ); (Segmentation:26+ somites, RNA in situ); 2 more
- dscama (DS cell adhesion molecule a): (Segmentation:26+ somites, RNA in situ) PMID:15708557
- six3b (SIX homeobox 3b): (Pharyngula:Prim-15, RNA in situ); (Pharyngula:Prim-25, RNA in situ); 12 more
- cnih2: (Pharyngula:Prim-25, RNA in situ); (Segmentation:26+ somites, RNA in situ); 3 more
- neurod6b: (Segmentation:20-25 somites, RNA in situ); (Pharyngula:Prim-5, RNA in situ); 4 more
- gabra5: (Adult, RT-PCR) PMID:27453477
- nr2e1: (Pharyngula:Prim-5, RNA in situ) PMID:17127102; (Pharyngula:Prim-5, RNA in situ); 10 more
- dlx6a (distal-less homeobox 6a): (Hatching:Long-pec, RNA in situ) PMID:20658694; (Pharyngula:Prim-15, RNA in situ) PMID:36184733; 1 more
- camk2n2a: (Pharyngula:Prim-25, RNA in situ) PMID:20925123; (Pharyngula:Prim-5, RNA in situ) PMID:20925123; 1 more
- tmtc2a: (Pharyngula:Prim-5, RNA in situ); (Segmentation:26+ somites, RNA in situ); 3 more
- chsy1: (Segmentation:20-25 somites, RNA in situ); (Segmentation:14-19 somites, RNA in situ); 2 more
- sgsm3 (small G protein signaling modulator 3): (Segmentation:14-19 somites, RNA in situ)
- gars1: (Pharyngula:Prim-5, RNA in situ) PMID:34872004; (Hatching:Long-pec, RNA in situ) PMID:34872004; 2 more
- tcf12: (Adult, RNA in situ) PMID:25556858
- nlgn1: (Pharyngula:Prim-5, RNA in situ) PMID:20063411; (Hatching:Long-pec, RNA in situ) PMID:20034102
- celf2: (Segmentation:14-19 somites, RNA in situ); (Pharyngula:Prim-5, RNA in situ); 5 more
- anos1b: (Adult, RNA in situ) PMID:22472058
- clstn1: (Segmentation:14-19 somites, RNA in situ); (Hatching:Long-pec, RNA in situ) PMID:25463516; 4 more
- znf804a: (Adult, RNA in situ) PMID:25556858
- grm8a (glutamate metabotropic receptor 8a): (Pharyngula:Prim-15, RNA in situ) PMID:35769333; (Larval:Protruding-mouth, RNA in situ) PMID:35769333; 3 more
- homer1b (homer scaffold protein 1b): (Pharyngula:Prim-25, RNA in situ); (Pharyngula:Prim-5, RNA in situ); 3 more
- fezf1: (Adult, RNA in situ) PMID:25556858
- pdzrn4: (Segmentation:20-25 somites, RNA in situ); (Pharyngula:Prim-15, RNA in situ); 3 more
- egr2a: (Adult, RNA in situ) PMID:25556858
- tacr1a: (Hatching:Long-pec, RNA in situ) PMID:23256992; (Pharyngula:Prim-5, RNA in situ) PMID:23256992
- camk1db: (Larval:Protruding-mouth, RNA in situ) PMID:19166982; (Hatching:Long-pec, RNA in situ) PMID:19166982
- cacnb1: (Hatching:Long-pec, RNA in situ); (Segmentation:20-25 somites, RNA in situ); 5 more
- eprs1: (Pharyngula:Prim-5, RNA in situ) PMID:34872004; (Larval:Day 4, RNA in situ) PMID:34872004; 2 more
- cebpz: (Adult, RNA in situ) PMID:25556858
- sb:cb11: (Pharyngula:Prim-25, RNA in situ); (Hatching:Long-pec, RNA in situ); 2 more
- nrxn2a: (Pharyngula:Prim-15, RNA in situ) PMID:24218366; (Segmentation:20-25 somites, RNA in situ) PMID:24218366; 2 more
- npy8ar: (Hatching:Pec-fin, RNA in situ) PMID:15891072; (Larval:Day 4, RNA in situ) PMID:15891072; 2 more
- unc5a (unc-5 netrin receptor A): (Hatching:Long-pec, RNA in situ) PMID:23806443; (Pharyngula:Prim-25, RNA in situ) PMID:23806443; 1 more
- pth2rb: (Larval:Day 6, RNA in situ) PMID:41406966
- esrrga: (Pharyngula:Prim-25, RNA in situ); (Pharyngula:Prim-15, RNA in situ)
- dab1a: (Pharyngula:Prim-5, RNA in situ) PMID:22364494; (Larval:Protruding-mouth, RNA in situ) PMID:22364494; 3 more
- wnt7bb: (Segmentation:14-19 somites, RNA in situ) PMID:21300182; (Pharyngula:Prim-25, RNA in situ) PMID:21300182; 4 more
- dlb: (Segmentation:10-13 somites, RNA in situ) PMID:25179866; (Pharyngula:High-pec, RNA in situ); 7 more
- ebf2: (Segmentation:10-13 somites, RNA in situ) PMID:9784615; (Pharyngula:Prim-5, RNA in situ) PMID:9784615
- cux2b: (Hatching:Long-pec, RNA in situ) PMID:21937870; (Larval:Protruding-mouth, RNA in situ) PMID:21937870

Structure: telencephalon
The anterior and dorsal forebrain neuromere. In ray-finned fishes and most pronounced in teleosts the roof plate of the embryonic telencephalon extends laterally with the effect that the paired alar plates forming the hemispheric walls roll out lateroventrally in a process called eversion. This is unlike the development in other vertebrate groups. From Neuroanatomy of the Zebrafish Brain.
Identifier: ZFA:0000079
Parent terms: is a anatomical entity; is a multi-tissue structure; part of forebrain
Child terms with annotated genes: optic recess (11); ventral telencephalon (251); olfactory bulb (268); dorsal telencephalon (290); telencephalic white matter (35); telencephalic ventricle (19); floor plate telencephalic region (4); telencephalic nucleus (141); dorso-rostral cluster (24)
